PMC6547541-13059 2019 1713 MOESM2 ESM.xlsx-PageRank DN-Unnamed 77
Homo sapiens, Enrichr library Rummagene signatures

Study: PMC6547541
Set type: gene sets mined from supplementary tables of open-access papers
Resource: https://rummagene.com/

Labelled down (38):
- RB1CC1 (RB1 inducible coiled-coil 1)
- TNFRSF1B (TNF receptor superfamily member 1B)
- SRPK1 (SRSF protein kinase 1)
- SUPT5H (SPT5 homolog, DSIF elongation factor subunit)
- ZNF664 (zinc finger protein 664)
- TAF15 (TATA-box binding protein associated factor 15)
- TAF11 (TATA-box binding protein associated factor 11)
- SMARCA2 (SWI/SNF related BAF chromatin remodeling complex subunit ATPase 2)
- SMARCB1 (SWI/SNF related BAF chromatin remodeling complex subunit B1)
- ZNF865 (zinc finger protein 865)
- PRKDC (protein kinase, DNA-activated, catalytic subunit)
- ZSCAN21 (zinc finger and SCAN domain containing 21)
- REL (REL proto-oncogene, NF-kB subunit)
- S1PR1 (sphingosine-1-phosphate receptor 1)
- SMAD6 (SMAD family member 6)
- TOP1 (DNA topoisomerase I)
- USP21 (ubiquitin specific peptidase 21)
- OVOL1 (ovo like transcriptional repressor 1)
- LGR4 (leucine rich repeat containing G protein-coupled receptor 4)
- SOX8 (SRY-box transcription factor 8)
- TRIM38 (tripartite motif containing 38)
- TSKU (tsukushi, small leucine rich proteoglycan)
- STRAP (serine/threonine kinase receptor associated protein)
- SIX3 (SIX homeobox 3)
- TCF3 (transcription factor 3)
- ZBTB16 (zinc finger and BTB domain containing 16)
- TICAM1 (TIR domain containing adaptor molecule 1)
- RAF1 (Raf-1 proto-oncogene, serine/threonine kinase)
- SCRT2 (scratch family transcriptional repressor 2)
- LTF (lactotransferrin)
- SAMHD1 (SAM and HD domain containing deoxynucleoside triphosphate triphosphohydrolase 1)
- KANK2 (KN motif and ankyrin repeat domains 2)
- PBX1 (PBX homeobox 1)
- SFPQ (splicing factor proline and glutamine rich)
- PTPN22 (protein tyrosine phosphatase non-receptor type 22)
- TGIF2 (TGFB induced factor homeobox 2)
- MYBBP1A (MYB binding protein 1a)
- SMO (smoothened, frizzled class receptor)
